Organism: Nakaseomyces glabratus CBS 138
Source: Gene Ontology annotations
Aspect: biological process
Evidence codes: IDA direct assay

Genes annotated directly (3):
- MT-I (MT-I): acts upstream of or within, IDA PMID:2584191
- MT-II (MT-II): acts upstream of or within, IDA PMID:2584191
- MT-IIB (MT-IIB): acts upstream of or within, IDA PMID:2584191

GO term: cellular response to silver ion
Any process that results in a change in state or activity of a cell (in terms of movement, secretion, enzyme production, gene expression, etc.) as a result of a silver (Ag+) ion stimulus.
Identifier: GO:0071292
Parent terms: is a response to silver ion; is a cellular response to metal ion
